Organism: Homo sapiens
Source: miEAA, HMDD precursor

microRNAs (1):
hsa-mir-146a

microRNA set: Vogt-Koyanagi-Harada Disease
